GO0022900 electron transport chain
Mus musculus, miEAA, miRWalk GO mature

microRNAs (20):
- mmu-miR-324-3p
- mmu-miR-136-5p
- mmu-miR-34b-5p
- mmu-miR-181a-5p
- mmu-miR-124-3p
- mmu-miR-223-3p
- mmu-miR-26a-5p
- mmu-miR-758-3p
- mmu-miR-15a-5p
- mmu-miR-301b-3p
- mmu-miR-30e-5p
- mmu-miR-362-5p
- mmu-miR-340-5p
- mmu-miR-17-5p
- mmu-miR-425-5p
- mmu-miR-7b-5p
- mmu-miR-9-5p
- mmu-miR-541-5p
- mmu-miR-24-3p
- mmu-miR-297a-5p
